Hyperglutaminuria
Homo sapiens, Human Phenotype Ontology gene annotations

An increased concentration of glutamine in the urine.

Identifier: HP:0025376
Synonyms: Glutamine high in urine; Glutaminuria
Parent terms: is a Increased glutamine family amino acid level in urine

Genes with this phenotype in their diseases (1):
- LIPT1 (lipoyltransferase 1): lipoyl transferase 1 deficiency (OMIM:616299, 1/1)
